Set: TG(20:0/18:3(9Z,12Z,15Z)/22:4(7Z,10Z,13Z,16Z))
Species: Homo sapiens
Database: Harmonizome dataset HMDB Metabolites of Enzymes
Link: http://www.hmdb.ca/metabolites/HMDB46092
Set type: metabolite
Association: protein-metabolite associations by manual literature curation
Measurement: association by literature curation

Genes (34):
APOA1, APOA4, APOA5, APOB, APOC3, APOE, CD36, CEL, CES1, CETP, CPT1A, CPT1B, CPT2, DGAT1, DGAT2, LIPA, LIPC, LIPE, LIPF, LIPG, LPL, MGLL, MOGAT1, MOGAT2, MOGAT3,
MTTP, P4HB, PLB1, PNLIP, PNLIPRP1, PNLIPRP2, PNPLA3, PNPLA4, SLC27A1
